# inflammatory bowel disease 29

Organism: Homo sapiens
Source: Rat Genome Database disease ontology annotations
Evidence codes: IAGP association of genotype and phenotype

An inflammatory bowel disease that has material basis in heterozygous mutation in the INAVA gene on chromosome 1q32.1.

Genes annotated directly (1):
- INAVA (innate immunity activator): IAGP from ClinVar; IAGP from OMIM; IAGP from ClinVar PMID:21983784; 1 more

Identifier: DOID:0112155
Synonyms: IBD29
Parent terms: is a inflammatory bowel disease; is a autosomal dominant disease
